# LINC02073

Organism: Homo sapiens
Source: Enrichr library lncHUB lncRNA Co-Expression
Set type: genes whose expression correlates most with the named gene across public RNA-seq samples
Resource: https://amp.pharm.mssm.edu/lnchub/

Genes (100):
MAP6, SYT4, SYP, RIMBP2, CELF3, SHC1, FAM163A, PENK, TH, RGS5, PNMA6F, TMX4, SCG2, DRGX, QDPR, HCN1, ECE2, UCHL1, CHGB, ST8SIA3, INSRR, CFAP20, CALM2, JAKMIP1, BEGAIN,
RAB3C, HAND2, CELF4, PRPH, GCH1, KRT222, EPHA8, TUB, RET, L1CAM, NAP1L5, CAMK2N2, TMOD1, GPR22, ATP1A3, TMIE, PRCD, DKK3, EGR4, CYB561, NXNL1, APLP1, VWA5B2, SLC10A4, TSTD2,
ARC, TMEM114, TMEM130, PRLHR, B4GAT1, NKAPL, CHGA, HNRNPUL2-BSCL2, CYGB, SHF, VSX1, COX7A1, DGKK, TMEM179, TAGLN3, CPLX2, SLC24A2, AKAIN1, SCN3B, MAB21L2, CDK5R2, FEV, NGB, TERF2IP, SCG5,
SLC6A2, CAMK4, TCEAL6, MRAP2, SPOCK3, DISP2, STMN2, NSG2, NTRK1, ELAVL4, NDRG4, BSCL2, TPBGL, MAGEE2, MAB21L1, GNG8, CHRNA3, OPRM1, TCEAL7, PLCXD3, PHOX2B, DRD2, DBH, PHOX2A, F10
